# PMC5670203-41467 2017 1251 MOESM5 ESM.xlsx-differential Expressed BCL6 Tar-Gene Id BCL6

Organism: Homo sapiens
Source: Enrichr library Rummagene transcription factors
Set type: gene sets mined from supplementary tables of open-access papers
Resource: https://rummagene.com/

Genes (707):
ABCB10, ABCB6, ABCG1, ABHD17B, ABI3, ABRACL, ACP1, ACSL6, ACVR2B, ADCY4, ADRB2, ADSS2, ADTRP, AEBP1, ALG2, AMER1, ANKLE1, ANKRD34A, ANO6, ANXA5, ANXA7, AOX1, APEX1, APH1B, ARAF,
ARF5, ARFIP2, ARHGAP1, ARHGAP15, ARHGDIB, ARHGEF12, ARHGEF3, ARID2, ARID3A, ARID5B, ARL13B, ARL4C, ARPP21, ARRDC3, ARTN, ASNS, ATAD2, ATF1, ATG9A, ATP2B4, ATP6V1G1, AURKB, B2M, B3GALNT1, B3GNT2,
BABAM1, BATF, BATF3, BET1, BEX1, BEX2, BICRAL, BLZF1, BMP3, BNIP3L, BRD1, BRD10, C2CD4C, CA8, CACNA2D4, CALR, CAMKK2, CAMTA1, CAPG, CAPN5, CARD10, CARD11, CASD1, CBFA2T3, CBR1,
CCDC110, CCDC146, CCDC71L, CCM2, CCN1, CCT4, CD180, CD40, CD44, CDC14A, CDHR3, CDK18, CDK2AP2, CDKN1B, CDPF1, CDYL, CEACAM1, CEACAM5, CEACAM6, CEACAM7, CELF2, CENPA, CENPQ, CEP126, CEP135,
CEP152, CEP19, CEP57, CEP70, CERK, CERS4, CETN2, CHCHD10, CHCHD4, CHD2, CHGB, CHL1, CHMP2A, CHRNA6, CHST2, CIP2A, CITED2, CKS1B, CLDND1, CLOCK, CMC2, CNEP1R1, CNR1, CNR2, COA6,
COLEC11, COMMD2, CORO2B, COX5B, CPLX1, CREBL2, CRELD2, CRIP3, CRYBA4, CRYBB1, CSPG5, CSTF1, CSTF2, CSTF3, CTSH, CTSL, CTSV, CTTN, CTU1, CUL1, CYRIB, DCAF12, DCAF4, DCAF4L1, DCAF4L2,
DCPH1, DCTN4, DDX24, DEF8, DENND5A, DESI1, DHCR7, DHDH, DHX40, DIP2C, DLL3, DLX3, DNAJC12, DOCK7, DPH2, DPH5, DPY19L1, DPYSL2, DRC8, DTX1, DTX3L, DUSP22, DUSP5, DUSP6, DYNC1I1,
DYNC2H1, DYRK3, E2F3, EEF1A2, EFHD1, EFNA5, EID2, ELK3, EMP3, ENPEP, ENPP3, EPM2AIP1, ERCC8, ETHE1, EVI2A, EVI2B, EXTL2, F2RL3, FAM117B, FAM161A, FAM217B, FAM221A, FAM43A, FANCE, FASTKD2,
FBP2, FBXO43, FBXO44, FBXO5, FBXW10, FBXW10B, FCRLB, FDPS, FDX1, FDXR, FERMT2, FMOD, FOLR2, FOLR3, FOXO4, FRAT2, FRG2, FRG2B, FRG2C, FSCN3, FZD1, GADD45A, GBP1, GBP2, GBP3,
GBP4, GBP7, GCSH, GDF11, GMFG, GMPS, GNG11, GNG2, GNG4, GNGT2, GNL3L, GNPTG, GPC4, GPI, GPM6A, GPR160, GPR19, GPR63, GPSM2, GRB7, GRN, GTF2A1, H1-1, H1-10, H2AC4,
H2AC8, HACE1, HCK, HDAC11, HDAC9, HDHD2, HELB, HERC4, HES1, HEXIM1, HID1, HIVEP2, HIVEP3, HK2, HMCES, HMGB2, HPD, HSD17B13, HSD3B7, HSDL1, HTRA3, HYAL3, HYCC1, IER3IP1, IFI44,
IFNGR1, IFNGR2, IFRD1, IFRD2, IKZF3, IL15, IL16, IL1B, IL21R, IL24, IL2RG, ILDR1, INTS6L, IRAG2, IRF2BP1, IRF4, ITGA4, ITGB1, JADE1, JADE3, JMJD1C, JUN, KBTBD2, KBTBD7, KCTD20,
KIAA1549L, KICS2, KIF21B, KIF26B, KIF3B, KLF10, KLF2, KLHL20, KLHL5, KLRC1, KLRC2, KLRC4, KLRC4-KLRK1, KLRK1, KRTCAP2, KSR1, LAIR1, LAIR2, LASP1, LAX1, LCLAT1, LDLRAD3, LDLRAD4, LIMK1, LIMS1,
LIPG, LLGL2, LMF1, LMNB1, LMO2, LMO4, LMTK2, LPAR4, LPIN1, LRRC14B, LRRC61, LRRFIP1, LRRN3, LSM3, LSM6, LSMEM1, LY9, LYPD6B, LYSMD3, MACROD2, MAD2L2, MAFB, MAJIN, MAN1A1, MAP2,
MAP3K1, MAP3K8, MAP6D1, MAP7, MAPK8, MARCHF8, MARVELD2, MAT2B, MCIDAS, MCL1, MCM8, MDH2, MEAF6, MEX3C, MFSD1, MMGT1, MND1, MORN3, MOSPD1, MPC1, MRPL24, MRPL4, MRPL42, MSRA, MTMR12,
MTMR6, MUC1, MX1, MX2, MYBPC2, MYH9, MYORG, MYPOP, MZT1, N4BP2, NAPEPLD, NCOA7, NECTIN1, NEIL1, NEK7, NETO2, NFIB, NFKBID, NIPA2, NLK, NLRP4, NMB, NMRAL1, NOL4, NOXA1,
NPHP3, NQO1, NR4A2, NRN1, NSDHL, NSMF, NSUN5, NSUN5P2, NUDT4, NUMBL, NUP58, NYNRIN, OAS1, OAT, OR13A1, ORC5, OTUD1, P2RX5, P2RY10, PALM2AKAP2, PAN3, PARL, PARP11, PARP14, PARP8,
PARVG, PATJ, PBX3, PBXIP1, PCBD1, PCDH9, PCGF6, PCP4L1, PDCD2L, PDE12, PDE4B, PDE9A, PEDS1, PEDS1-UBE2V1, PELI2, PFDN4, PFKFB3, PFKL, PGAM5, PGBD1, PGBD2, PGGHG, PHACTR1, PHF19, PHTF2,
PHYH, PITPNC1, PKIG, PKP4, PLA2G15, PLAA, PLCH1, PLCXD2, PLEKHH3, PLXND1, PNP, PNRC1, PODXL2, POGLUT3, POU2AF3, POU2F1, PPARGC1B, PPDPF, PPIF, PPP1R15A, PPP1R26, PPP4R1, PPP4R3A, PRDX5, PRKCA,
PRKCH, PRR14L, PRSS27, PSAT1, PSG1, PSG3, PSG4, PSG6, PSG7, PSG8, PSG9, PSMD14, PTBP2, PTPN2, PUS7, PXMP2, QPRT, R3HDM4, RABGAP1L, RAD23A, RAD54L, RANGRF, RASGRP2, RASL10A, RASSF6,
RBM47, RCAN2, RCSD1, RFLNB, RGS20, RIN2, RIOX2, RIPK3, RIPOR2, RMI2, RNASEL, RNF130, RNF2, RNFT2, RNH1, RP2, RPA2, RPIA, RPL10A, RPL12, RPL22L1, RPL36A, RPL36AL, RTKN2, RTN3,
RUNDC3B, S100Z, S1PR3, S1PR4, SAC3D1, SAMD9L, SAMSN1, SATB2, SCAND1, SCCPDH, SCG5, SCML2, SCML4, SEC61B, SEM1, SEMA4F, SERINC2, SETD1B, SF3A1, SGK1, SIN3A, SLA, SLAMF6, SLC14A1, SLC14A2,
SLC16A13, SLC25A24, SLC25A33, SLC2A8, SLC35D1, SLC35F6, SLC38A2, SLC5A6, SLFN11, SLFN13, SLFN5, SLMAP, SMAD7, SMARCB1, SMARCC1, SMPD2, SNAI1, SNAI2, SNRPB2, SNX12, SNX3, SNX9, SOX4, SOX8, SP100,
SP4, SPATA17, SPDL1, SPEF2, SPIRE2, SPN, SPON2, SPRY1, SPTBN1, SPTLC1, SPTLC3, SSB, SSX2IP, ST6GAL1, STAMBPL1, STARD9, STIL, STMN3, STOX1, STOX2, STT3B, SWAP70, SYNGR2, TAB2, TAF1,
TAF1L, TAF3, TAGAP, TAX1BP3, TBC1D2, TBCB, TBX6, TCEAL8, TCF12, TCL1A, TEAD3, TEC, TENT4A, TET3, TEX29, TFPI2, TG, TGFBR1, TGFBR2, TGOLN2, TICAM1, TIPIN, TLNRD1, TLR9, TMEM134,
TMEM156, TMEM33, TMEM65, TMEM97, TMPRSS15, TMSB10, TNFAIP8, TNS1, TOMM40L, TP63, TPH1, TPM4, TRAM1, TREML2, TRIM16, TRIM16L, TRIM34, TRIM6, TRIM69, TRPS1, TSC22D1, TSEN34, TSPAN13, TTC39C, TTF1,
TUBG1, TWF2, TXNDC16, UBAP1, UBB, UBE2D3, UBE2M, UBE2Z, UCHL1, UIMC1, ULBP1, ULBP2, ULBP3, UMODL1, UROS, UTP14A, UTP14C, UTRN, VPREB3, WASF1, WDFY1, WDR62, WNK2, YBX1, YPEL3,
ZBP1, ZBTB18, ZBTB42, ZBTB7A, ZC2HC1A, ZC3HAV1L, ZCCHC17, ZFP36, ZFP36L2, ZFP69, ZHX2, ZKSCAN3, ZKSCAN4, ZMIZ2, ZMYND11, ZNF136, ZNF184, ZNF24, ZNF333, ZNF358, ZNF367, ZNF436, ZNF445, ZNF521, ZNF569,
ZNF608, ZNF706, ZNF76, ZNF800, ZNHIT6, ZNRF2, ZWINT

Study: PMC5670203
